Organism: Homo sapiens
Source: DISEASES (Jensen lab), knowledge channel; confidence from 1 to 5

Genes annotated directly (2):
- SLC30A10 (solute carrier family 30 member 10): confidence 5, MedlinePlus
- SLC39A14 (solute carrier family 39 member 14): confidence 5, MedlinePlus

Term: hypermanganesemia with dystonia
A metal metabolism disorder that is characterized by involuntary, sustained muscle contractions (dystonia) and other uncontrolled movements resulting from excessive accumulation of manganese.
Identifier: DOID:0080535
Parent terms: is a dystonia; is a metal metabolism disorder
